GO term: negative regulation of exosomal secretion
Species: Sus scrofa
Database: Gene Ontology annotations
Description: Any process that stops, prevents or reduces the frequency, rate or extent of exosomal secretion.
Identifier: GO:1903542
Synonyms: down regulation of exosomal secretion; down regulation of exosomal secretory pathway; down regulation of extracellular vesicular exosome secretion; down regulation of secretion of exosome; down-regulation of exosomal secretion; down-regulation of exosomal secretory pathway
Parent terms: is a negative regulation of exocytosis; is a regulation of exosomal secretion
Regulates: negatively regulates exosomal secretion
Aspect: biological process
Evidence codes: IEA electronic annotation

Genes annotated directly (2):
- ATP9A (ATPase phospholipid transporting 9A): involved in, IEA
- VPS4B (vacuolar protein sorting 4 homolog B): involved in, IEA
